regulation of sequestering of triglyceride
Homo sapiens, Harmonizome dataset GO Biological Process Annotations 2023

Any process that modulates the rate, frequency or extent of sequestering of triglyceride. Triglyceride sequestration is the process of binding or confining any triester of glycerol such that it is separated from other components of a biological system. (Gene Ontology, GO_0010889)

Link: http://amigo.geneontology.org/amigo/term/GO_0010889
Set type: biological process
Association: gene-biological process associations from curated gene annotations
Measurement: association by literature curation

Genes (15):
- ABHD5 (abhydrolase domain containing 5, lysophosphatidic acid acyltransferase)
- APOC4 (apolipoprotein C4)
- CIDEA (cell death inducing DFFA like effector a)
- FITM1 (fat storage inducing transmembrane protein 1)
- FITM2 (fat storage inducing transmembrane protein 2)
- LCP1 (lymphocyte cytosolic protein 1)
- OSBPL11 (oxysterol binding protein like 11)
- OSBPL8 (oxysterol binding protein like 8)
- PLIN2 (perilipin 2)
- PLIN3 (perilipin 3)
- PLIN5 (perilipin 5)
- PNPLA2 (patatin like domain 2, triacylglycerol lipase)
- PPARA (peroxisome proliferator activated receptor alpha)
- PPARG (peroxisome proliferator activated receptor gamma)
- TREM2 (triggering receptor expressed on myeloid cells 2)
